# 17989719-SuppTableS2b

Organism: Homo sapiens
Source: Enrichr library GeneSigDB
Set type: gene signatures transcribed from tables of published papers
Resource: https://pubmed.ncbi.nlm.nih.gov/22110038/

Genes (45):
AC011816.4, ACTB, ACTG2, APOD, B2M, CA2, CTD-2031P19.2, DENND2B, EEF1A1P6, FN1, FOXG1, FTL, GAPDH, GPR37, HBA1, HBB, HBD, IFI44L, IFIT3, IGHM, LEFTY2, MDK, MOG, MYRF, PCDH9,
PTPRZ1, RNASE1, RP11-478C6.4, RPL37A, RPL8, RPLP1, RPS14, RPS18, RPS23, RPS4X, RPS9, SERPINA3, SFI1, SNORA62, SNORA64, SNOU83B, SPP1, TF, TIMP1, TMSB4XP8

Study: PMID:17989719
